NEK1 (Homo sapiens): relations recorded in curated interaction databases

NEK1 interacts with AIFM1 (BioGRID) [PMID 36736316]; ALS2 (IntAct/BioGRID) [PMID 28514442, 33961781]; ARAF (BioGRID) [PMID 29777862]; ATF2 (BIND) [PMID 15546613]; ATR (BioGRID) [PMID 23345434]; ATRIP (BioGRID) [PMID 23345434]; ATRX (BIND/IntAct/BioGRID/HPRD) [PMID 14690447]; C11orf87 (BioGRID) [PMID 33961781]; C3orf52 (BioGRID) [PMID 33961781]; CAMK2D (IntAct/BioGRID) [PMID 28514442]; CEP104 (IntAct/BioGRID) [PMID 26638075]; CEP290 (IntAct/BioGRID) [PMID 26638075]; CFAP410 (IntAct/BioGRID) [PMID 27173435, 32891887, 36736316]; CHUK (BIND) [PMID 15494311]; CNOT9 (BioGRID) [PMID 29395067]; CPNE2 (IntAct/BioGRID) [PMID 28514442, 33961781]; CSN2 (BioGRID/HPRD) [PMID 1382974, 23345434]; CTDSP2 (IntAct/BioGRID) [PMID 28514442]; CTNNAL1 (BIND/IntAct/BioGRID/HPRD) [PMID 14690447]; DYNLL2 (BioGRID) [PMID 36736316]; E2F1 (BIND) [PMID 11799067]; E2F4 (BIND) [PMID 10766737, 11799067, 15525513, 15782160]; EML3 (BioGRID) [PMID 36736316]; EP300 (BIND) [PMID 15315758, 15494311]; EXOSC4 (BIND/IntAct/BioGRID/HPRD) [PMID 15231747].
NEK1 interacts with FEZ1 (BIND/IntAct/BioGRID/HPRD) [PMID 14690447]; FEZ2 (BIND/IntAct/BioGRID/HPRD) [PMID 14690447]; FTL (BioGRID) [PMID 33961781]; GSK3A (BioGRID) [PMID 36779422]; GSK3B (BioGRID) [PMID 36779422]; H3-3A (BIND) [PMID 15616580]; H3-3B (BIND) [PMID 15616580]; H3-4 (BIND) [PMID 15494311]; H4C1 (BIND) [PMID 15616580]; H4C11 (BIND) [PMID 15616580]; H4C12 (BIND) [PMID 15616580]; H4C13 (BIND) [PMID 15616580]; H4C14 (BIND) [PMID 15616580]; H4C15 (BIND) [PMID 15616580]; H4C16 (BIND) [PMID 15616580]; H4C2 (BIND) [PMID 15616580]; H4C3 (BIND) [PMID 15616580]; H4C4 (BIND) [PMID 15616580]; H4C5 (BIND) [PMID 15616580]; H4C6 (BIND) [PMID 15616580]; H4C8 (BIND) [PMID 15616580]; H4C9 (BIND) [PMID 15616580]; HDAC1 (BioGRID) [PMID 34709266]; HDAC3 (BIND) [PMID 15494311]; IKBKB (BIND) [PMID 15494311].
NEK1 interacts with INS (BioGRID) [PMID 32457219]; IRF3 (BIND) [PMID 15315758, 15502848]; JUN (BIND) [PMID 15546613]; KDM1A (BioGRID) [PMID 34709266]; KIF2B (IntAct/BioGRID) [PMID 28514442, 33961781]; KIF3A (BIND/IntAct/BioGRID/HPRD) [PMID 14690447]; LRRK1 (IntAct/BioGRID) [PMID 24947832, 29513927]; LRRK2 (IntAct/BioGRID) [PMID 24510904, 24947832]; MAP1LC3A (IntAct) [PMID 20562859]; MAPRE3 (BioGRID) [PMID 34079125]; MBD1 (BIND) [PMID 14633992]; MBD2 (BIND) [PMID 14633992]; MECP2 (BIND) [PMID 14633992]; MFHAS1 (IntAct/BioGRID) [PMID 29513927]; MRE11 (BIND/IntAct/BioGRID/HPRD) [PMID 14690447]; MYC (BioGRID) [PMID 35013218]; MYCN (BioGRID) [PMID 35013218]; NAA40 (BioGRID) [PMID 33916271]; NCOR2 (BIND) [PMID 15494311]; NEK5 (IntAct/BioGRID) [PMID 27173435]; NFKB1 (BIND) [PMID 15494311]; ODAD4 (IntAct/BioGRID) [PMID 28514442, 33961781]; PFN1 (BioGRID) [PMID 34079125]; PHF21A (BioGRID) [PMID 34709266]; PIPSL (BioGRID) [PMID 33961781].
NEK1 interacts with PKM (IntAct) [PMID 24606918]; PNMA2 (BioGRID) [PMID 33961781]; POLR2A (BIND) [PMID 15494311]; PPP2R5A (BioGRID/HPRD) [PMID 14690447]; PPP2R5D (BIND/IntAct) [PMID 14690447]; PRNP (BioGRID) [PMID 36543142]; PRPS2 (BioGRID) [PMID 33961781]; PTPRD (IntAct/BioGRID) [PMID 22305495]; RBL2 (BIND) [PMID 10766737, 15525513]; RCOR1 (BioGRID) [PMID 34709266]; RELA (BIND) [PMID 15315758, 15494311]; REP15 (BioGRID) [PMID 33961781]; RPGRIP1L (IntAct/BioGRID) [PMID 27173435]; S100P (BioGRID) [PMID 33961781]; SCRIB (BioGRID) [PMID 33961781]; SFN (IntAct) [PMID 36931259]; SIRPA (BioGRID) [PMID 19299420]; SKAP1 (IntAct/BioGRID) [PMID 26186194, 28514442, 33961781]; SPATA7 (IntAct/BioGRID) [PMID 27173435]; SWSAP1 (IntAct) [PMID 31665741]; TEKT4 (IntAct/BioGRID) [PMID 26186194, 28514442, 33961781]; TIPARP (BioGRID) [PMID 35439318]; TMEM74 (BioGRID) [PMID 33961781]; TP53BP1 (BIND/IntAct/BioGRID/HPRD) [PMID 14690447]; TRIM36 (BioGRID) [PMID 34079125].
NEK1 interacts with TSC2 (BIND/IntAct/BioGRID/HPRD) [PMID 14690447]; VPS26B (IntAct/BioGRID) [PMID 26186194, 28514442, 33961781]; VPS29 (BioGRID) [PMID 35271311]; VPS35 (BioGRID) [PMID 35271311]; VTN (IntAct/BioGRID) [PMID 27173435, 28514442]; WDR83 (IntAct/BioGRID) [PMID 26186194, 28514442, 33961781]; XPO1 (BioGRID) [PMID 26673895]; YBX1 (IntAct/BioGRID) [PMID 30021884]; YWHAB (IntAct/BioGRID) [PMID 28514442, 33961781, 35271311, 36931259]; YWHAE (IntAct/BioGRID) [PMID 35271311, 36931259]; YWHAG (IntAct/BioGRID) [PMID 28514442, 33961781, 35271311, 36931259]; YWHAH (BIND/IntAct/BioGRID/HPRD) [PMID 14690447, 28514442, 33961781, 35271311, 36931259]; YWHAQ (IntAct/BioGRID) [PMID 28514442, 33961781, 36931259]; YWHAZ (IntAct/BioGRID) [PMID 35271311, 36931259]; ZNF350 (BIND/IntAct/BioGRID/HPRD) [PMID 14690447].